GO term: P450-containing electron transport chain
Species: Gallus gallus
Database: Gene Ontology annotations
Description: A electron transport chain in which one or more electron carriers operate to transfer electrons from donors to a cytochrome P450 protein or domain. Electron carriers operating in this chain include FAD-containing flavoproteins or domains, FMN domains, ferredoxins and cytochrome b5. The reduced cytochrome P450 functions as the terminal oxidase and participates in a wide range of biochemical pathways.
Identifier: GO:0140647
Parent terms: is a electron transport chain
Aspect: biological process
Evidence codes: IEA electronic annotation

Genes annotated directly (3):
- FDX1 (ferredoxin 1): involved in, IEA
- FDX1B (ferredoxin 1B): involved in, IEA
- LOC107050964 (adrenodoxin-like protein, mitochondrial): involved in, IEA
